Organism: Homo sapiens
Source: Human Protein Atlas (part 2 of 2)

Genes, continued:
- NCKIPSD: (group enriched, 6202815.4 Intensity)
- SS18L2: (group enriched, 930350.6 Intensity)
- ADGRG3: (group enriched, 1067674.3 Intensity)
- TAF10: (tissue enhanced, 3649166.3 Intensity)
- HSPBAP1: (tissue enhanced, 300884.1 Intensity)
- EPS15: (tissue enhanced, 80552790.0 Intensity)
- RAB3IL1: (tissue enriched, 5568592.1 Intensity)
- PTK2B: (group enriched, 15757905.7 Intensity)
- AMMECR1: (tissue enriched, 586907.4 Intensity)
- RNASE2: (tissue enhanced, 375197368.1 Intensity)
- LMLN: (group enriched, 39726.0 Intensity)
- SPAG1: (group enriched, 281080.4 Intensity)
- CD101: (tissue enriched, 2075508.4 Intensity)
- DIS3 (DIS3 exosome endoribonuclease and 3'-5' exoribonuclease): (group enriched, 4572963.5 Intensity)
- KAT8: (group enriched, 7026266.4 Intensity)
- GALNT6: (tissue enriched, 321241330.9 Intensity)
- CDK1: (group enriched, 19428643.9 Intensity)
- EHMT1: (group enriched, 497897.0 Intensity)
- FANCI: (tissue enriched, 4547408.0 Intensity)
- TOP2A: (group enriched, 5785937.8 Intensity)
- NFRKB: (group enriched, 719514.2 Intensity)
- POLE4: (group enriched, 2357571.7 Intensity)
- MTMR14: (tissue enriched, 5130126.9 Intensity)
- GINS4: (group enriched, 321521.6 Intensity)
- PATL1: (tissue enhanced, 12307051.2 Intensity)
- ULK1 (unc-51 like autophagy activating kinase 1): (group enriched, 347120.3 Intensity)
- ANKZF1: (tissue enhanced, 2685278.1 Intensity)
- CD226: (group enriched, 690434.9 Intensity)
- HBM (hemoglobin subunit mu): (tissue enriched, 187635675.6 Intensity)
- CRTC2: (group enriched, 583263.2 Intensity)
- BPTF: (tissue enhanced, 529625.6 Intensity)
- GCLM: (tissue enhanced, 39718172.2 Intensity)
- WIPI1: (group enriched, 9970568.1 Intensity)
- ANAPC1 (anaphase promoting complex subunit 1): (group enriched, 28256386.8 Intensity)
- CHAF1B: (tissue enriched, 1069033.6 Intensity)
- ERMAP: (group enriched, 163705.0 Intensity)
- PKN1: (group enriched, 18520730.6 Intensity)
- CLN6: (group enriched, 774699.6 Intensity)
- DHFR: (group enriched, 5641349.9 Intensity)
- NOX4: (tissue enriched, 36909.8 Intensity)
- ITSN2: (tissue enhanced, 21400521.5 Intensity)
- FEZ2 (fasciculation and elongation protein zeta 2): (group enriched, 1019227.8 Intensity)
- WAPL: (group enriched, 2419228.9 Intensity)
- RBM26: (tissue enhanced, 4124303.2 Intensity)
- GTF2B: (tissue enhanced, 4412526.2 Intensity)
- CD2BP2 (CD2 cytoplasmic tail binding protein 2): (tissue enhanced, 78245129.6 Intensity)
- LTB4R: (group enriched, 43225.0 Intensity)
- CDCA5: (tissue enriched, 14323.7 Intensity)
- TSPAN14: (tissue enhanced, 3030620.6 Intensity)
- DNASE1L2: (tissue enhanced, 4780743.6 Intensity)
- HK3: (group enriched, 257341579.9 Intensity)
- RUNX1: (group enriched, 2815315.0 Intensity)
- CTDSPL2: (group enriched, 666064.1 Intensity)
- NFYA: (group enriched, 302942.4 Intensity)
- MEFV (MEFV innate immunity regulator, pyrin): (tissue enriched, 2532109.4 Intensity)
- AMFR: (group enriched, 12524877.6 Intensity)
- SULT1C3: (tissue enriched, 1183274.9 Intensity)
- CCDC186: (group enriched, 5338691.3 Intensity)
- DONSON: (tissue enriched, 67593.5 Intensity)
- GABPB1 (GA binding protein transcription factor subunit beta 1): (tissue enhanced, 1908456.5 Intensity)
- PMS2: (group enriched, 488916.8 Intensity)
- KIF4A: (tissue enriched, 2110325.4 Intensity)
- ZDHHC13: (tissue enhanced, 1212496.0 Intensity)
- DSN1 (DSN1 component of MIS12 kinetochore complex): (group enriched, 358366.2 Intensity)
- SLC35H1: (group enriched, 376863.1 Intensity)
- TBC1D5: (tissue enhanced, 40137361.9 Intensity)
- TMC8: (group enriched, 68117.4 Intensity)
- NYNRIN: (group enriched, 440496.6 Intensity)
- R3HDM2: (group enriched, 700707.0 Intensity)
- GZMK: (group enriched, 1003990.4 Intensity)
- PADI4: (group enriched, 12491906.0 Intensity)
- WDR12: (tissue enhanced, 3654675.0 Intensity)
- KIN (Kin17 DNA and RNA binding protein): (group enriched, 4382222.5 Intensity)
- TANGO6: (group enriched, 1241263.4 Intensity)
- LCN2: (tissue enriched, 165611649.4 Intensity)
- MTA2: (group enriched, 25510171.3 Intensity)
- UBE2S: (tissue enriched, 6664679.5 Intensity)
- RGS10: (tissue enhanced, 14317828.5 Intensity)
- F8A2 (coagulation factor VIII associated 2): (tissue enhanced, 1843272.2 Intensity)
- RXRA: (tissue enhanced, 1594578.4 Intensity)
- ORC2 (origin recognition complex subunit 2): (group enriched, 432982.6 Intensity)
- PPP2R1B: (group enriched, 22222951.4 Intensity)
- ABCB10: (group enriched, 12972395.2 Intensity)
- GSAP: (group enriched, 131197.2 Intensity)
- EXTL2: (tissue enriched, 17594362.5 Intensity)
- DHH: (tissue enriched, 82489.0 Intensity)
- RFXAP: (tissue enhanced, 734106.0 Intensity)
- KIAA0930: (tissue enhanced, 12422326.2 Intensity)
- MYCBP: (tissue enhanced, 133642877.5 Intensity)
- RARS2: (tissue enriched, 3677537.1 Intensity)
- UTP14A: (tissue enhanced, 1865914.2 Intensity)
- TERF2IP: (tissue enhanced, 51815986.5 Intensity)
- HAUS5: (tissue enhanced, 206265.5 Intensity)
- ATP6AP2: (group enriched, 12610049.2 Intensity)
- METTL2B: (tissue enhanced, 788479.7 Intensity)
- PTPN22: (group enriched, 184025.9 Intensity)
- FCGR2A: (group enriched, 2126632.7 Intensity)
- MORF4L1: (group enriched, 1752704.7 Intensity)
- ACTMAP: (tissue enhanced, 20098.9 Intensity)
- SPI1: (tissue enriched, 1513640.5 Intensity)
- SUSD6: (tissue enriched, 113599.0 Intensity)
- IPO11: (tissue enriched, 12285508.1 Intensity)
- CEP85 (centrosomal protein 85): (tissue enriched, 401884.3 Intensity)
- MAP4K5: (tissue enhanced, 169025.1 Intensity)
- C1orf52: (tissue enhanced, 58041.4 Intensity)
- VRK1: (tissue enhanced, 6364063.4 Intensity)
- ING4: (tissue enriched, 1470250.8 Intensity)
- NXF1: (tissue enhanced, 46773822.7 Intensity)
- NOP16 (NOP16 nucleolar protein): (tissue enhanced, 4856528.9 Intensity)
- C5AR1: (tissue enriched, 1491565.8 Intensity)
- SPG21 (SPG21 abhydrolase domain containing, maspardin): (tissue enhanced, 732969.7 Intensity)
- ARPC5: (tissue enhanced, 247937762.2 Intensity)
- RBFA: (group enriched, 225943.3 Intensity)
- TAF1C: (tissue enriched, 1644122.5 Intensity)
- RACGAP1: (tissue enriched, 2697393.5 Intensity)
- RBM6: (group enriched, 42477325.3 Intensity)
- ARHGEF19 (Rho guanine nucleotide exchange factor 19): (tissue enriched, 1262826.6 Intensity)
- PIK3CD: (group enriched, 10639633.4 Intensity)
- HDAC1: (tissue enhanced, 4878380.3 Intensity)
- PPP4R3A: (group enriched, 6751492.4 Intensity)
- ATG16L2: (tissue enriched, 18665.5 Intensity)
- FLCN: (tissue enriched, 4531726.7 Intensity)
- CBLB: (tissue enriched, 12417940.3 Intensity)
- MPHOSPH8: (tissue enhanced, 1320641.8 Intensity)
- NCOA4: (tissue enriched, 1218596.5 Intensity)
- CCDC126 (coiled-coil domain containing 126): (group enriched, 278356.8 Intensity)
- SAMSN1: (group enriched, 369620.5 Intensity)
- SERPINB10: (group enriched, 48152182.2 Intensity)
- AGPS: (tissue enhanced, 23670317.8 Intensity)
- RETN: (tissue enriched, 77229077.8 Intensity)
- NLRC4 (NLR family CARD domain containing 4): (tissue enhanced, 11613739.4 Intensity)
- H1-5: (group enriched, 667517377.7 Intensity)
- GMNN: (tissue enriched, 905087.8 Intensity)
- GTPBP1 (GTP binding protein 1): (tissue enhanced, 27581313.6 Intensity)
- CD84: (tissue enhanced, 3089446.6 Intensity)
- TTK: (tissue enriched, 211293.1 Intensity)
- NOC4L: (group enriched, 475984.9 Intensity)
- ARL4A: (tissue enriched, 13303.5 Intensity)
- CEP131: (group enriched, 102940.7 Intensity)
- CCDC88A: (group enriched, 22120689.6 Intensity)
- RBM38: (group enriched, 2135949.1 Intensity)
- CYBB: (group enriched, 112047961.0 Intensity)
- DNAH7 (dynein axonemal heavy chain 7): (group enriched, 3471998.3 Intensity)
- HBQ1 (hemoglobin subunit theta 1): (tissue enriched, 22302675.6 Intensity)
- SBF2: (tissue enriched, 4201628.9 Intensity)
- CHD1L: (tissue enhanced, 7277838.4 Intensity)
- RBM47: (tissue enhanced, 15282999.3 Intensity)
- CBL (Cbl proto-oncogene): (tissue enhanced, 10200164.4 Intensity)
- ZC3H7A: (tissue enhanced, 5096945.9 Intensity)
- PGM5 (phosphoglucomutase 5): (tissue enhanced, 394002572.3 Intensity)
- ACTR5: (tissue enhanced, 1012695.8 Intensity)
- ZHX1: (tissue enriched, 2501425.0 Intensity)
- OLR1: (tissue enriched, 14795242.9 Intensity)
- SRSF6: (tissue enhanced, 29009615.3 Intensity)
- SEC61G: (group enriched, 102348.1 Intensity)
- MMP9: (tissue enriched, 161616800.4 Intensity)
- LMNB1: (tissue enhanced, 960103367.9 Intensity)
- FABP9: (tissue enriched, 7026.9 Intensity)
- ADGRE3: (group enriched, 43248.4 Intensity)
- PHACTR4: (group enriched, 5804986.4 Intensity)
- HAUS3: (group enriched, 2421651.1 Intensity)
- LAMTOR1: (tissue enhanced, 85863669.6 Intensity)
- WNK3: (tissue enriched, 2508408.8 Intensity)
- PBX2: (tissue enhanced, 22730.1 Intensity)
- MNDA: (group enriched, 55203676.3 Intensity)
- ATP2A3: (group enriched, 27936641.3 Intensity)
- DOK3: (group enriched, 5631235.1 Intensity)
- SPN: (tissue enriched, 47168692.9 Intensity)
- GPSM3: (group enriched, 1169039.2 Intensity)
- POC1B: (group enriched, 30566573.6 Intensity)
- MAP2K7: (tissue enhanced, 7426398.5 Intensity)
- USP32: (group enriched, 1606577.9 Intensity)
- ANKHD1: (tissue enhanced, 9345948.7 Intensity)
- NCKAP1L: (group enriched, 16638084.2 Intensity)
- RPA2: (tissue enhanced, 86005231.1 Intensity)
- SKAP2: (group enriched, 9679174.7 Intensity)
- NCF4 (neutrophil cytosolic factor 4): (tissue enriched, 70776186.9 Intensity)
- SCAND1: (group enriched, 342835.7 Intensity)
- PNPLA2: (tissue enriched, 717864.3 Intensity)
- PABIR1: (tissue enhanced, 3249045.1 Intensity)
- KATNA1: (group enriched, 880885.2 Intensity)
- MCOLN1: (tissue enhanced, 16129.0 Intensity)
- GAS1: (tissue enhanced, 3044626.3 Intensity)
- PLEK2: (group enriched, 21399.1 Intensity)
- HYAL3: (tissue enriched, 12942.6 Intensity)
- UBR5: (tissue enhanced, 4134103.9 Intensity)
- FGD3 (FYVE, RhoGEF and PH domain containing 3): (tissue enhanced, 5643545.8 Intensity)
- AHSP: (tissue enriched, 2367065189.2 Intensity)
- KSR1: (tissue enhanced, 13697272.5 Intensity)
- ZMYND8: (tissue enhanced, 560612.1 Intensity)
- PRTN3: (tissue enriched, 588508363.3 Intensity)
- PDZD8: (group enriched, 1197021.4 Intensity)
- LSM10: (tissue enriched, 1008813.9 Intensity)
- NFE2: (tissue enriched, 4074731.7 Intensity)
- ZC3H4 (zinc finger CCCH-type containing 4): (group enriched, 2778353.7 Intensity)
- FPR1: (group enriched, 966822.3 Intensity)
- FMNL1 (formin like 1): (group enriched, 38130647.9 Intensity)
- ELL: (group enriched, 89277.1 Intensity)
- ARHGAP15: (group enriched, 6801389.6 Intensity)
- ABCD4: (group enriched, 791666.3 Intensity)
- LIG3: (tissue enhanced, 3357140.7 Intensity)
- TDP1: (group enriched, 746521.5 Intensity)
- NFKBIB: (tissue enhanced, 1426005.6 Intensity)
- VMA12: (group enriched, 2160360.1 Intensity)
- NFATC3: (tissue enhanced, 11385053.6 Intensity)
- ATP7A: (tissue enriched, 25950903.4 Intensity)
- S100A8: (tissue enriched, 7207083898.5 Intensity)
- NRROS: (tissue enriched, 11025.5 Intensity)
- APTX: (tissue enhanced, 268403.0 Intensity)
- KNSTRN: (tissue enriched, 515819.6 Intensity)
- ZBTB4 (zinc finger and BTB domain containing 4): (tissue enhanced, 1234836.7 Intensity)
- AGAP2: (group enriched, 15062385.6 Intensity)
- TMEM160 (transmembrane protein 160): (tissue enhanced, 2259228.0 Intensity)
- CC2D1B: (tissue enhanced, 2848972.8 Intensity)
- GSE1 (Gse1 coiled-coil protein): (tissue enriched, 504036.9 Intensity)
- NUDT1: (tissue enhanced, 12088656.4 Intensity)
- OIP5: (tissue enriched, 12152408.5 Intensity)
- SPAG5 (sperm associated antigen 5): (tissue enriched, 11153.1 Intensity)
- IRAK3: (group enriched, 3401151.8 Intensity)
- SMG1: (group enriched, 2871737.2 Intensity)
- DEGS1: (tissue enhanced, 119158.7 Intensity)
- COTL1 (coactosin like F-actin binding protein 1): (group enriched, 208257957.4 Intensity)
- STAT5A: (tissue enhanced, 31147007.9 Intensity)
- CLEC5A: (tissue enriched, 394235.0 Intensity)
- MAP3K3: (tissue enriched, 1410845.8 Intensity)
- FAM117A: (group enriched, 955626.7 Intensity)
- MRGBP: (tissue enriched, 5856453.7 Intensity)
- GFI1B: (tissue enriched, 289341.1 Intensity)
- TCL1A: (group enriched, 4120209.2 Intensity)
- GINS1: (tissue enriched, 16947.0 Intensity)
- NECAP2: (group enriched, 10814836.8 Intensity)
- NEK5: (group enriched, 263832.6 Intensity)
- HSPA14: (tissue enhanced, 11982867.5 Intensity)
- DGKG: (group enriched, 391403.5 Intensity)
- RIN3: (tissue enhanced, 7816756.3 Intensity)
- SLC38A4: (tissue enriched, 11097176.3 Intensity)
- OTOP2: (tissue enriched, 29358.9 Intensity)
- INCENP: (tissue enriched, 68607.9 Intensity)
- RRM1: (group enriched, 14008842.5 Intensity)
- APOBR (apolipoprotein B receptor): (group enriched, 36085534.0 Intensity)
- HPSE: (group enriched, 60752123.4 Intensity)
- EPX: (group enriched, 311434648.1 Intensity)
- SENP3: (tissue enhanced, 8908925.1 Intensity)
- THEMIS2: (group enriched, 9054849.3 Intensity)
- KPNA2: (tissue enhanced, 3145217.7 Intensity)
- RILP: (group enriched, 5208930.9 Intensity)
- TONSL: (group enriched, 28745.4 Intensity)
- MFSD1: (tissue enhanced, 2005165.8 Intensity)
- LILRA5: (tissue enriched, 3382656.7 Intensity)
- NEK4: (tissue enriched, 1273455.2 Intensity)
- BMP2K: (tissue enhanced, 5710134.4 Intensity)
- OSTF1: (tissue enhanced, 73609121.5 Intensity)
- SLC37A2: (group enriched, 1702286.8 Intensity)
- N4BP2L2: (group enriched, 2260142.8 Intensity)
- RNASEH2C: (tissue enhanced, 28203633.1 Intensity)
- ZWINT: (tissue enriched, 4484.2 Intensity)
- ANAPC2 (anaphase promoting complex subunit 2): (group enriched, 2359575.2 Intensity)
- OSBPL5 (oxysterol binding protein like 5): (tissue enriched, 992212.0 Intensity)
- SUPT5H (SPT5 homolog, DSIF elongation factor subunit): (tissue enhanced, 42878792.3 Intensity)
- PHRF1: (group enriched, 415495.4 Intensity)
- SKAP1: (group enriched, 2106356.9 Intensity)
- TIA1: (tissue enhanced, 21571286.5 Intensity)
- CMTM5: (group enriched, 805554.7 Intensity)
- DOCK1: (group enriched, 35522419.7 Intensity)
- RCSD1: (group enriched, 10379152.5 Intensity)
- HAUS1: (group enriched, 3083704.7 Intensity)
- BLTP3A: (tissue enhanced, 2970550.2 Intensity)
- ANAPC15: (group enriched, 316422.5 Intensity)
- SMNDC1: (tissue enhanced, 8596453.0 Intensity)
- TINCR (TINCR ubiquitin domain containing): (tissue enriched, 294432.2 Intensity)
- LRMDA (leucine rich melanocyte differentiation associated): (group enriched, 1832364.5 Intensity)
- BIRC6: (tissue enhanced, 8925973.6 Intensity)
- OSCAR: (tissue enhanced, 1291947.1 Intensity)
- SNX32: (tissue enhanced, 2110973.6 Intensity)
- ICAM4: (tissue enriched, 11109.2 Intensity)
- EIF2AK1: (tissue enriched, 11776854.9 Intensity)
- LRRC8D: (tissue enhanced, 2772683.0 Intensity)
- ICAM3: (group enriched, 27776183.2 Intensity)
- MSL3: (tissue enriched, 1014336.7 Intensity)
- FGD2: (group enriched, 5425544.2 Intensity)
- FBXW4: (tissue enriched, 60053.2 Intensity)
- ARRB2: (tissue enhanced, 4767397.0 Intensity)
- SMC2: (group enriched, 8009872.2 Intensity)
- TFPT: (group enriched, 243722.8 Intensity)
- C10orf90: (tissue enriched, 497487.1 Intensity)
- IL4R: (tissue enriched, 1269332.3 Intensity)
- MGAT3: (group enriched, 1159431.6 Intensity)
- INTS7: (group enriched, 210092.1 Intensity)
- MCM3: (tissue enhanced, 188248171.2 Intensity)
- PRG3: (tissue enriched, 413878.2 Intensity)
- F8A1: (tissue enhanced, 1843272.2 Intensity)
- FBXO9: (tissue enriched, 11581383.8 Intensity)
- PLEK: (group enriched, 34392082.6 Intensity)
- PTAR1: (tissue enriched, 170252.9 Intensity)
- GNG5: (tissue enhanced, 67977935.7 Intensity)
- SUMF1 (sulfatase modifying factor 1): (tissue enhanced, 535310.0 Intensity)
- ZSWIM8: (group enriched, 2293131.5 Intensity)
- SERPINB1: (tissue enhanced, 703854924.0 Intensity)
- MGST1: (group enriched, 1207361.8 Intensity)
- SIRPB1: (tissue enriched, 92325.5 Intensity)
- PHF10: (group enriched, 3015614.8 Intensity)
- ANKRD13D: (group enriched, 719987.1 Intensity)
- WHR1: (tissue enhanced, 7800.2 Intensity)
- MDM4: (tissue enriched, 7402.8 Intensity)
- DOCK11: (group enriched, 18652644.8 Intensity)
- DLGAP5: (tissue enriched, 153184.0 Intensity)
- LGALS8: (tissue enhanced, 4570383.9 Intensity)
- UNC13D: (group enriched, 65989999.9 Intensity)
- CDK5RAP2: (tissue enriched, 267237.5 Intensity)
- SPC24 (SPC24 component of NDC80 kinetochore complex): (tissue enriched, 17156007.3 Intensity)
- COX8A: (group enriched, 1445682.3 Intensity)
- RASSF2: (group enriched, 2742996.5 Intensity)
- ATG13: (tissue enriched, 12570801.2 Intensity)
- USP38: (tissue enriched, 5202823.0 Intensity)
- CCP110: (group enriched, 40537.4 Intensity)
- NRBF2 (nuclear receptor binding factor 2): (tissue enriched, 5457260.1 Intensity)
- SNX22: (group enriched, 110528.5 Intensity)
- LRP10 (LDL receptor related protein 10): (group enriched, 100791.2 Intensity)
- NDC80 (NDC80 kinetochore complex component): (tissue enriched, 82186.9 Intensity)
- SCAF8: (group enriched, 3694313.8 Intensity)
- SLC16A3: (group enriched, 484399.5 Intensity)
- GSDMD: (group enriched, 10845981.1 Intensity)
- UBE2T: (tissue enriched, 108633.4 Intensity)
- MRTO4: (group enriched, 1372236.2 Intensity)
- TAB3: (group enriched, 187596.4 Intensity)
- CSTF2 (cleavage stimulation factor subunit 2): (tissue enriched, 25528415.3 Intensity)
- MAP3K8: (group enriched, 449906.8 Intensity)
- CHAF1A: (tissue enriched, 271409.7 Intensity)
- MPO (myeloperoxidase): (group enriched, 5955208536.8 Intensity)
- PSD4 (pleckstrin and Sec7 domain containing 4): (group enriched, 1512207.8 Intensity)
- GCSH: (group enriched, 4090474.4 Intensity)
- AIF1: (group enriched, 145949068.3 Intensity)
- SPRYD3: (group enriched, 2058143.2 Intensity)
- RGS14: (group enriched, 1910906.8 Intensity)
- PSMG2: (tissue enhanced, 2565576.9 Intensity)
- PLXNC1 (plexin C1): (tissue enhanced, 16729586.6 Intensity)
- SKA3: (tissue enriched, 15529.4 Intensity)
- C1GALT1C1: (tissue enriched, 7295761.1 Intensity)
- GP5: (group enriched, 5562868.7 Intensity)
- ZNF12: (tissue enriched, 41500.0 Intensity)
- EP300: (tissue enriched, 639833.5 Intensity)
- VSTM1: (tissue enriched, 31011.0 Intensity)
- PSME3IP1: (tissue enriched, 1785174.0 Intensity)
- ELF1 (E74 like ETS transcription factor 1): (group enriched, 5555314.8 Intensity)
- ERCC6L: (group enriched, 618608.9 Intensity)
- CHTF8: (tissue enriched, 842715.2 Intensity)
- MAPKAPK3: (group enriched, 1416790.3 Intensity)
- RHOF: (group enriched, 498643.7 Intensity)
- GINS2: (tissue enriched, 9497523.9 Intensity)
- ARL15: (tissue enhanced, 4377884.8 Intensity)
- HMMR: (tissue enriched, 713294.0 Intensity)
- KIF15: (tissue enriched, 4001046.2 Intensity)
- KDM5A: (group enriched, 571953.6 Intensity)
- KIF23 (kinesin family member 23): (tissue enriched, 94799.2 Intensity)
- TSC2: (tissue enhanced, 8586703.1 Intensity)
- RTF2: (group enriched, 342450.4 Intensity)
- PARVB: (group enriched, 22156817.8 Intensity)
- SNCA: (group enriched, 244578817.9 Intensity)
- GATA1: (tissue enriched, 863323.0 Intensity)
- MCM4: (tissue enriched, 55638085.7 Intensity)
- APOL1: (tissue enhanced, 87548610.4 Intensity)
- RMI2: (tissue enriched, 1194215.9 Intensity)
- TOMM34: (group enriched, 38987021.4 Intensity)
- HNRNPH1: (tissue enhanced, 159620024.7 Intensity)
- INPP5K: (group enriched, 2216930.6 Intensity)
- WDSUB1: (group enriched, 1293835.0 Intensity)
- NCAPG2: (tissue enriched, 1368027.0 Intensity)
- AKAP8: (group enriched, 2173094.9 Intensity)
- SASH1: (group enriched, 7308912.8 Intensity)
- RNF126: (group enriched, 1192749.3 Intensity)
- PLD4: (group enriched, 2566014.8 Intensity)
- TTC33: (group enriched, 163670.5 Intensity)
- FCHSD2: (tissue enhanced, 6438822.4 Intensity)
- H2BC26: (group enriched, 232514.3 Intensity)
- TUBB1: (group enriched, 350832143.1 Intensity)
- MTF1: (tissue enriched, 45974.3 Intensity)
- PHKG1: (group enriched, 3991558.2 Intensity)
- TCP11L2: (group enriched, 1332319.3 Intensity)
- TUBB8: (group enriched, 553692.4 Intensity)
- HEMGN: (tissue enriched, 50984659.5 Intensity)
- SRGN: (group enriched, 6843362.4 Intensity)
- RHAG: (group enriched, 474665.7 Intensity)
- LILRB3: (group enriched, 100579.4 Intensity)
- ROGDI: (group enriched, 5427800.4 Intensity)
- BRD8: (group enriched, 1294194.1 Intensity)
- CGGBP1: (tissue enhanced, 4318877.3 Intensity)
- GIMAP6 (GTPase, IMAP family member 6): (group enriched, 2918567.6 Intensity)
- LIN54: (tissue enriched, 1315481.8 Intensity)
- LYZ: (group enriched, 713033910.1 Intensity)
- MCM2: (tissue enriched, 52663238.9 Intensity)
- IKZF1: (group enriched, 5325127.8 Intensity)
- ITGAM: (group enriched, 121052074.6 Intensity)
- TTC27: (tissue enhanced, 3240807.6 Intensity)
- GOLT1B: (tissue enhanced, 241443.2 Intensity)
- ZNF536: (tissue enriched, 27520.2 Intensity)
- NIN: (tissue enhanced, 8174506.5 Intensity)
- PTX3: (tissue enhanced, 11551787.0 Intensity)
- PRMT3: (group enriched, 246527.0 Intensity)
- POLR1B: (tissue enhanced, 1039538.7 Intensity)
- SNX13: (group enriched, 23353803.8 Intensity)
- TDRKH (tudor and KH domain containing): (group enriched, 3313103.2 Intensity)
- RAB32: (group enriched, 34597773.4 Intensity)
- RGS19: (group enriched, 16836591.9 Intensity)
- SAMD9L (sterile alpha motif domain containing 9 like): (group enriched, 1230400.1 Intensity)
- DNTTIP1 (deoxynucleotidyltransferase terminal interacting protein 1): (group enriched, 4308537.8 Intensity)
- CDK3: (group enriched, 1434177.4 Intensity)
- UHRF2 (ubiquitin like with PHD and ring finger domains 2): (group enriched, 639417.4 Intensity)
- DMAC2L: (tissue enhanced, 13100351.8 Intensity)
- WDR44: (group enriched, 25496367.1 Intensity)
- TRABD2A: (tissue enriched, 95784.4 Intensity)
- MCM6: (group enriched, 67492388.7 Intensity)
- GEN1: (tissue enriched, 7870.8 Intensity)
- NELFA: (tissue enhanced, 40763346.2 Intensity)
- INPPL1: (tissue enhanced, 7078677.4 Intensity)
- TLR2: (group enriched, 6026773.5 Intensity)
- BCL2L15: (group enriched, 8836451.2 Intensity)
- NOCT: (tissue enriched, 1253888.7 Intensity)
- PASK: (group enriched, 4218636.0 Intensity)
- KIF21B: (tissue enriched, 7697983.0 Intensity)
- LHFPL4: (group enriched, 5862129.4 Intensity)
- CEP97: (tissue enriched, 19459896.1 Intensity)
- DDRGK1: (tissue enhanced, 18862370.4 Intensity)
- ZCCHC24: (group enriched, 667414.5 Intensity)
- NUP153: (tissue enhanced, 51100986.2 Intensity)
- ANGPT1: (tissue enriched, 529103.8 Intensity)
- TNIP2: (group enriched, 4325773.5 Intensity)
- S100P: (tissue enriched, 489208547.8 Intensity)
- GCA: (tissue enhanced, 126796330.3 Intensity)
- CEACAM8: (tissue enriched, 509237153.3 Intensity)
- CEP41: (group enriched, 4396890.2 Intensity)
- ALAS2: (tissue enriched, 155192.3 Intensity)
- TAF9 (TATA-box binding protein associated factor 9): (group enriched, 1014614.2 Intensity)
- MBOAT2: (group enriched, 957168.4 Intensity)
- EIF4ENIF1: (group enriched, 9481371.2 Intensity)
- PSMG3: (tissue enhanced, 840932.2 Intensity)
- LSM14A: (group enriched, 5222747.5 Intensity)
- MRPL2 (mitochondrial ribosomal protein L2): (tissue enhanced, 11879571.4 Intensity)
- KIAA1328: (tissue enriched, 21612975.9 Intensity)
- SLC12A6: (tissue enhanced, 7872026.7 Intensity)
- ALOXE3: (group enriched, 17050414.4 Intensity)
- MAD2L1: (tissue enhanced, 5608023.0 Intensity)
- LGALS12: (tissue enriched, 7767.3 Intensity)
- TK1: (group enriched, 27357.2 Intensity)
- AMPD3 (adenosine monophosphate deaminase 3): (group enriched, 15794129.1 Intensity)
- VHL: (group enriched, 85902.6 Intensity)
- RALGPS2: (group enriched, 3720957.8 Intensity)
- ARHGAP4: (tissue enhanced, 20841316.6 Intensity)
- BPI: (group enriched, 138094585.8 Intensity)
- ALDH3B2: (group enriched, 191543.0 Intensity)
- DERL3: (group enriched, 202894.7 Intensity)
- AP4B1: (tissue enriched, 427437.0 Intensity)
- NME4: (tissue enhanced, 3107795.0 Intensity)
- FOXP1: (group enriched, 1594696.2 Intensity)
- NFKBIZ: (tissue enriched, 1616102.9 Intensity)
- CBX3 (chromobox 3): (tissue enhanced, 74252788.2 Intensity)
- DIS3L2: (tissue enriched, 8646098.1 Intensity)
- TRAPPC13: (group enriched, 16150181.7 Intensity)
- HCST: (tissue enriched, 2357764.1 Intensity)
- PPP1R3D (protein phosphatase 1 regulatory subunit 3D): (group enriched, 12249543.6 Intensity)
- CDCA8: (tissue enriched, 2208915.4 Intensity)
- NLRP1: (group enriched, 839504.0 Intensity)
- FCGR3B: (group enriched, 4268496.4 Intensity)
- CXorf38: (group enriched, 15887167.9 Intensity)
- SP1: (group enriched, 67850.8 Intensity)
- SOWAHD: (group enriched, 27506.5 Intensity)
- PWWP2A: (tissue enriched, 481608.1 Intensity)
- POLG: (tissue enhanced, 7833470.0 Intensity)
- DDX60L: (group enriched, 208072.4 Intensity)
- CCNDBP1: (tissue enhanced, 13722777.4 Intensity)
- CNPY3: (tissue enhanced, 4696169.5 Intensity)
- RNASEH2B: (group enriched, 8147201.7 Intensity)
- CD180: (group enriched, 460262.8 Intensity)
- UHRF1: (group enriched, 5974627.6 Intensity)
- MPEG1: (tissue enriched, 3107168.0 Intensity)
- NARF: (tissue enriched, 15213.4 Intensity)
- SETDB1: (group enriched, 952937.7 Intensity)
- PRIM2 (DNA primase subunit 2): (group enriched, 301309.3 Intensity)
- ASB6 (ankyrin repeat and SOCS box containing 6): (group enriched, 2626008.9 Intensity)
- ZNF772 (zinc finger protein 772): (group enriched, 1168007.3 Intensity)
- CCDC61: (group enriched, 186442.7 Intensity)
- SATB1: (group enriched, 4155259.8 Intensity)
- TRIM10: (tissue enriched, 2354060.8 Intensity)
- CEP57: (group enriched, 399752.5 Intensity)
- ZNF282: (tissue enriched, 351356.5 Intensity)
- SOX5: (tissue enriched, 2052089.0 Intensity)
- CKS2: (tissue enriched, 8024136.2 Intensity)
- SPEG: (tissue enriched, 66447915.5 Intensity)
- CPOX: (tissue enhanced, 21390587.3 Intensity)
- TNRC6C: (tissue enriched, 468133.3 Intensity)
- UBE2Q1 (ubiquitin conjugating enzyme E2 Q1): (tissue enhanced, 2462959.1 Intensity)
- PRSS57: (tissue enriched, 84294.1 Intensity)
- CEP78: (tissue enhanced, 327858.7 Intensity)
- DTX3L: (tissue enhanced, 2965910.7 Intensity)
- CD33: (group enriched, 248230.9 Intensity)
- CFP: (tissue enriched, 439969.3 Intensity)
- LTF: (tissue enhanced, 534811586.2 Intensity)
- FCGR3A: (group enriched, 14447782.6 Intensity)
- TMEM40: (group enriched, 149690.1 Intensity)
- TRAFD1: (group enriched, 2737750.3 Intensity)
- STXBP2: (tissue enhanced, 50863390.5 Intensity)
- NOP14: (group enriched, 1829011.4 Intensity)
- FANCD2: (tissue enriched, 220703.7 Intensity)
- CEBPD: (tissue enriched, 111290.9 Intensity)
- THOC7: (tissue enhanced, 9150953.5 Intensity)
- AGTRAP: (tissue enriched, 3446088.7 Intensity)
- PRKD2: (group enriched, 3549379.7 Intensity)
- ZNF587B: (tissue enriched, 38737.7 Intensity)
- TRIM58 (tripartite motif containing 58): (tissue enriched, 6567836.4 Intensity)
- CWC25: (group enriched, 2649.8 Intensity)
- MED26: (group enriched, 40266.9 Intensity)
- CDK11B: (tissue enhanced, 15869198.6 Intensity)
- CDH15: (group enriched, 330862.3 Intensity)
- HCK (HCK proto-oncogene, Src family tyrosine kinase): (group enriched, 23822393.6 Intensity)
- CDCA2: (tissue enriched, 5719.8 Intensity)
- EMB: (group enriched, 790861.5 Intensity)
- SPAST: (group enriched, 5534669.6 Intensity)
- TIMD4 (T cell immunoglobulin and mucin domain containing 4): (group enriched, 12708414.0 Intensity)
- FCRLA: (group enriched, 358389.8 Intensity)
- PAWR: (tissue enriched, 137721522.9 Intensity)
- DPP8: (tissue enhanced, 7237909.4 Intensity)
- PCLAF: (tissue enriched, 57684.4 Intensity)
- LEP: (group enriched, 488132.9 Intensity)
- FABP4: (group enriched, 380325122.3 Intensity)
- PSEN2: (group enriched, 1359795.8 Intensity)
- ADSS2: (tissue enhanced, 72206948.6 Intensity)

Gene class: Elevated expression in bone marrow (tissue (protein))
